Organism: Homo sapiens
Source: DSigDB
Evidence: ChEMBL activity

Targets (2):
- ALDH1A1 (aldehyde dehydrogenase 1 family member A1): Potency 1412.5 nM
- CYP3A4 (cytochrome P450 family 3 subfamily A member 4): Potency 12589.3 nM

Compound: Tangeretin
